Organism: Caenorhabditis elegans
Source: WormBase phenotype annotations

Genes whose perturbation gives this phenotype (92):
- abi-1 (SH3 domain-containing protein): (RNAi) WBPaper00005654
- acox-1.1 (Acyl-coenzyme A oxidase acox-1.1): (allele) WBPaper00039810
- alg-1 (Protein argonaute-1): (allele) WB:WBVar00249535
- alh-4 (Aldehyde dehydrogenase): (RNAi) WBPaper00005654
- atp-4 (ATP synthase-coupling factor 6, mitochondrial): (RNAi) WBPaper00005654
- bec-1 (Beclin homolog): (allele) WBPaper00056792
- bli-5 (Kunitz-type protein bli-5): (RNAi) WBPaper00006395
- C07H6.10 (ncRNA): (RNAi) WBPaper00005654
- C52E4.12 (Essential MCU regulator, mitochondrial): (RNAi) WBPaper00036429
- C52E4.7 (Histidine kinase): (RNAi) WBPaper00036429
- cct-5 (T-complex protein 1 subunit epsilon): (RNAi) WBPaper00005654
- cdt-1 (CDT1 Geminin-binding domain-containing protein): (RNAi) WBPaper00037867
- ceh-20 (Homeobox protein ceh-20): (RNAi) WBPaper00004403
- cgh-1 (ATP-dependent RNA helicase cgh-1): (RNAi) WBPaper00005654; (RNAi) WBPaper00031057
- chc-1 (putative clathrin heavy chain 1): (RNAi) WBPaper00005654
- copb-1 (Coatomer subunit beta): (RNAi) WBPaper00005654
- copz-1 (putative coatomer subunit zeta): (RNAi) WBPaper00005654
- cua-1 (P-type Cu(+) transporter): (RNAi) WBPaper00005654
- cyk-1 (WAPL domain-containing protein): (RNAi) WBPaper00005654
- cyl-1 (Cyclin L homolog cyl-1): (RNAi) WBPaper00005654; (RNAi) WBPaper00036429
- daf-18 (Phosphatidylinositol 3,4,5-trisphosphate 3-phosphatase and dual-specificity protein phosphatase daf-18): (allele) WBPaper00003347
- eat-16 (RGS domain-containing protein;Regulator of G-protein signaling 7): (allele) WBPaper00001709
- ell-1 (OCEL domain-containing protein): (RNAi) WBPaper00040146
- elt-1 (GATA-type domain-containing protein;Transcription factor elt-1): (RNAi) WBPaper00005654
- emb-9 (Collagen alpha-1(IV) chain): (RNAi) WBPaper00005654
- F35H10.5 (Centromere protein X): (RNAi) WBPaper00006395
- fitm-2 (Acyl-coenzyme A diphosphatase FITM2): (allele) WBPaper00048723
- gbf-1 (Golgi-specific brefeldin A-resistance guanine nucleotide exchange factor 1 homolog): (RNAi) WBPaper00005654
- gcy-33 (Soluble guanylate cyclase gcy-33;guanylate cyclase): (RNAi) WBPaper00036429
- gfi-2 (ANK_REP_REGION domain-containing protein): (RNAi) WBPaper00004402
- gip-2 (Gamma-tubulin interacting protein 2): (allele) WBPaper00048540
- ham-3 (SWI/SNF chromatin-remodeling accessory subunit 1): (allele) WBPaper00049018
- hbl-1 (C2H2-type domain-containing protein;Hunchback-like protein): (RNAi) WBPaper00032974
- hel-1 (Spliceosome RNA helicase DDX39B homolog): (RNAi) WBPaper00005654; (RNAi) WBPaper00031057
- hpo-8 (Very-long-chain (3R)-3-hydroxyacyl-CoA dehydratase hpo-8): (RNAi) WBPaper00005654
- hsf-1 (Heat shock transcription factor hsf-1): (RNAi) WBPaper00006395
- ifb-1 (Intermediate filament protein ifb-1): (RNAi) WBPaper00005654
- ifc-2 (IF rod domain-containing protein;Intermediate Filament, C;Intermediate filament protein ifc-2): (RNAi) WBPaper00024590
- K10G9.2 (Bestrophin homolog): (RNAi) WBPaper00006395
- lam-2 (Laminin-like protein lam-2): (RNAi) WBPaper00005654
- let-504 (NF-kappa-B-activating protein C-terminal domain-containing protein): (allele) WBPaper00040589
- let-7 (ncRNA): (allele) WBPaper00003929
- let-70 (Ubiquitin-conjugating enzyme E2 2): (RNAi) WBPaper00005654
- let-711 (CCR4-NOT transcription complex subunit let-711): (RNAi) WBPaper00005654
- let-767 (Very-long-chain 3-oxooacyl-coA reductase let-767): (RNAi) WBPaper00005654
- let-805 (Fibronectin type-III domain-containing protein;SHOCT domain-containing protein): (RNAi) WBPaper00005654
- lgc-54 (Ligand-Gated ion Channel): (RNAi) WBPaper00005654
- lin-41 (Protein lin-41): (allele) WBPaper00061301; (RNAi) WBPaper00006395
- lsm-1 (U6 snRNA-associated Sm-like protein LSm1): (allele) WBPaper00047010
- lsm-3 (U6 snRNA-associated Sm-like protein LSm3): (allele) WBPaper00047010
- mca-3 (Calcium-transporting ATPase): (RNAi) WBPaper00005654
- mdt-15 (Mediator of RNA polymerase II transcription subunit 15): (RNAi) WBPaper00005654
- mel-28 (Protein mel-28): (RNAi) WBPaper00006395
- mgrn-1 (RING-type E3 ubiquitin transferase): (RNAi) WBPaper00005654
- mig-6 (Papilin): (RNAi) WBPaper00004504
- moc-5 (GTP 3',8-cyclase): (RNAi) WBPaper00006395
- mup-4 (Transmembrane matrix receptor MUP-4): (RNAi) WBPaper00005654
- nhr-67 (Nuclear hormone receptor family member nhr-67): (RNAi) WBPaper00006395
- noca-1 (Non-centrosomal microtubule array protein 1): (allele) WBPaper00048540
- ntl-2.1 (NOT2/NOT3/NOT5 C-terminal domain-containing protein): (RNAi) WBPaper00005654
- nxf-1 (Nuclear RNA export factor 1): (RNAi) WBPaper00005960
- pat-3 (Integrin beta pat-3): (RNAi) WBPaper00005654
- pat-6 (Paralyzed arrest at two-fold protein 6): (RNAi) WBPaper00005654
- pcf-11 (CID domain-containing protein;Polyadenylation and cleavage factor homolog 11): (RNAi) WBPaper00005654
- pes-8 (Patterned Expression Site): (RNAi) WBPaper00005654
- plk-1 (Serine/threonine-protein kinase plk-1): (RNAi) WBPaper00005654
- pqn-41 (Polyglutamine-repeat protein pqn-41): (RNAi) WBPaper00027135
- ptrn-1 (Patronin (microtubule-binding protein) homolog): (allele) WBPaper00048540
- rab-1 (RAB family): (RNAi) WBPaper00005654
- rbx-1 (RING-box protein 1): (RNAi) WBPaper00037867
- rnr-2 (Ribonucleoside-diphosphate reductase small chain): (RNAi) WBPaper00005654
- rpb-2 (DNA-directed RNA polymerase II subunit RPB2): (RNAi) WBPaper00005654
- rpn-11 (26S proteasome non-ATPase regulatory subunit 14): (RNAi) WBPaper00005654
- rpn-6.1 (putative 26S proteasome regulatory subunit rpn-6.1): (RNAi) WBPaper00005654
- rps-9 (Small ribosomal subunit protein uS4): (RNAi) WBPaper00005654
- sacy-1 (RNA helicase): (RNAi) WBPaper00031057
- sdc-2 (Sex determination and dosage compensation protein sdc-2): (RNAi) WBPaper00006395
- sftb-1 (Splicing factor 3B subunit 1 domain-containing protein): (allele) WBPaper00058725; (RNAi) WBPaper00005654
- sluh-7 (Pre-mRNA-splicing factor SLU7): (RNAi) WBPaper00005654
- smc-3 (Structural maintenance of chromosomes protein 3): (RNAi) WBPaper00005654
- sur-2 (Mediator of RNA polymerase II transcription subunit 23): (RNAi) WBPaper00006395
- swd-2.2 (WD_REPEATS_REGION domain-containing protein): (RNAi) WBPaper00005654
- T19E7.24 (ncRNA): (allele) WBPaper00056792
- tag-335 (Mannose-1-phosphate guanylyltransferase catalytic subunit beta): (RNAi) WBPaper00005654
- tif-1A (RNA polymerase I-specific transcription initiation factor tif-1A): (RNAi) WBPaper00027135
- uba-1 (E1 ubiquitin-activating enzyme): (RNAi) WBPaper00005337
- ubc-12 (NEDD8-conjugating enzyme ubc-12): (RNAi) WBPaper00006395
- unc-112 (Protein unc-112): (RNAi) WBPaper00005654
- unc-40 (Netrin receptor unc-40): (RNAi) WBPaper00006395
- unc-52 (Basement membrane proteoglycan;Basement membrane-specific heparan sulfate proteoglycan core protein;Ig-like domain-containing protein): (RNAi) WBPaper00005654
- vha-12 (V-type proton ATPase subunit B 1): (RNAi) WBPaper00005654
- vps-24 (Charged multivesicular body protein 3): (RNAi) WBPaper00005654

Phenotype: adult lethal
Premature lethality during the adult stage. When applied to large-scale RNAi screens in C. elegans, this phenotype is present in at least 10% of analyzed worms, or at least 30% in the case of rrf-3 perturbed background.
Identifier: WBPhenotype:0000060
Parent terms: is a lethal
